ZNF512
Homo sapiens, Enrichr library BioPlex 2017

Set type: proteins that physically interact with the named protein or belong to its complex
Resource: http://bioplex.hms.harvard.edu/

Genes (72):
- H2AC21 (H2A clustered histone 21)
- ZNF771 (zinc finger protein 771)
- RPL26L1 (ribosomal protein L26 like 1)
- URB2 (URB2 ribosome biogenesis homolog)
- LENG8 (leukocyte receptor cluster member 8)
- RPS3A (ribosomal protein S3A)
- BBX (BBX high mobility group box domain containing)
- CNBP (CCHC-type zinc finger nucleic acid binding protein)
- RPL18 (ribosomal protein L18)
- GTPBP4 (GTP binding protein 4)
- RRP8 (ribosomal RNA processing 8)
- ZNF593 (zinc finger protein 593)
- STAU1 (staufen double-stranded RNA binding protein 1)
- NOC2L (NOC2 like nucleolar associated transcriptional repressor)
- ZNF121 (zinc finger protein 121)
- CEBPZ (CCAAT enhancer binding protein zeta)
- NOP53 (NOP53 ribosome biogenesis factor)
- RSBN1 (round spermatid basic protein 1)
- KNOP1 (lysine rich nucleolar protein 1)
- NOL12 (nucleolar protein 12)
- REXO4 (RNA exonuclease 4)
- TAF1A (TATA-box binding protein associated factor, RNA polymerase I subunit A)
- DDX51 (DEAD-box helicase 51)
- DDX31 (DEAD-box helicase 31)
- NOP2 (NOP2 nucleolar protein)
- PRR11 (proline rich 11)
- NAT10 (N-acetyltransferase 10)
- RBM34 (RNA binding motif protein 34)
- RPL5 (ribosomal protein L5)
- ZNF431 (zinc finger protein 431)
- ZCCHC17 (zinc finger CCHC-type containing 17)
- FTSJ3 (FtsJ RNA 2'-O-methyltransferase 3)
- RBMX2 (RNA binding motif protein X-linked 2)
- NMNAT1 (nicotinamide nucleotide adenylyltransferase 1)
- RPL37A (ribosomal protein L37a)
- URB1 (URB1 ribosome biogenesis factor)
- NOL6 (nucleolar protein 6)
- WDR46 (WD repeat domain 46)
- RMP64 (ribonuclease MRP subunit p64)
- BUD13 (BUD13 spliceosome associated protein)
- ZNF273 (zinc finger protein 273)
- ZNF346 (zinc finger protein 346)
- TUT7 (terminal uridylyl transferase 7)
- DDX24 (DEAD-box helicase 24)
- NOL8 (nucleolar protein 8)
- RPL4 (ribosomal protein L4)
- RPL30 (ribosomal protein L30)
- ZBTB24 (zinc finger and BTB domain containing 24)
- RRS1 (regulator of ribosome synthesis 1)
- DDX21 (DExD-box helicase 21)
- ZNF724 (zinc finger protein 724)
- NGDN (neuroguidin)
- MRM3 (mitochondrial rRNA methyltransferase 3)
- RPL8 (ribosomal protein L8)
- RPL32 (ribosomal protein L32)
- FXR1 (FMR1 autosomal homolog 1)
- YTHDC2 (YTH N6-methyladenosine RNA binding protein C2)
- SDAD1 (SDA1 domain containing 1)
- DDX54 (DEAD-box helicase 54)
- PPAN-P2RY11 (PPAN-P2RY11 readthrough)
- GPATCH4 (G-patch domain containing 4 (gene/pseudogene))
- WDR3 (WD repeat domain 3)
- BLM (BLM RecQ like helicase)
- NVL (nuclear VCP like)
- RPF1 (ribosome production factor 1 homolog)
- RPL14 (ribosomal protein L14)
- ZNF668 (zinc finger protein 668)
- PDCD11 (programmed cell death 11)
- RPL13 (ribosomal protein L13)
- CENPU (centromere protein U)
- GNL2 (G protein nucleolar 2)
- RRP7A (ribosomal RNA processing 7 homolog A)
